select biomarker traits
Homo sapiens, Harmonizome dataset GAD Gene-Disease Associations

disease cluster belonging to disease group other (Genetic Association Database)

Set type: disease
Association: gene-disease associations curated from genetic association studies
Measurement: genetic association by data aggregation from genome-wide association and other genetic association studies

Genes (11):
CRP, MKI67, CADM3, OR10J3, PTPRE, CLGN, DRD2, ELMOD2, OR10J1, FCER1A, ZNF536
